Organism: Homo sapiens
Source: GenCC gene-disease validity submissions

Genes (1):
- DLL1 (delta like canonical Notch ligand 1): definitive (autosomal dominant, Ambry Genetics); definitive (autosomal dominant, ClinGen) PMID:23695674 PMID:31353024; strong (autosomal dominant, Labcorp Genetics (formerly Invitae)) PMID:22542183 PMID:24768552; moderate (autosomal dominant, Laboratory for Molecular Medicine); 2 more

Disease: neurodevelopmental disorder with nonspecific brain abnormalities and with or without seizures
Identifier: MONDO:0032877
